elongated vegetative cell during sulfur starvation
Schizosaccharomyces pombe, PomBase single-locus phenotype annotations

A cell morphology phenotype in which a vegetative cell is elongated when the cell is subject to sulfur starvation.

Identifier: FYPO:0007086
Synonyms: elongated cell during sulfur starvation during vegetative growth; elongated vegetative cell during cellular response to sulfur starvation; elongated vegetative cell during sulphur starvation
Parent terms: is a viable elongated vegetative cell

Genes whose perturbation gives this phenotype (3):
- ecl1 (extender of chronological lifespan protein Ecl1): ecl1delta (deletion, microscopy) PMID:28388826
- fal1 (ATP-dependent RNA helicase): fal1delta (deletion, microscopy) PMID:39105351
- SPOM_SPCC417.09C (transcription factor): sdr1delta (deletion, microscopy) PMID:39105351
